cognition
Canis lupus familiaris, Gene Ontology annotations

The operation of the mind by which an organism becomes aware of objects of thought or perception; it includes the mental activities associated with thinking, learning, and memory.

Identifier: GO:0050890
Parent terms: is a nervous system process
Child terms with annotated genes: learning or memory (62); sensory processing (2)
Aspect: biological process
Evidence codes: IBA biological aspect of ancestor; IEA electronic annotation; ISS sequence or structural similarity

Genes annotated directly (4):
- TH (tyrosine hydroxylase): involved in, IBA
- PTCHD1 (patched domain containing 1): involved in, IBA; IEA
- APP (amyloid beta precursor protein): acts upstream of or within, ISS
- BGLAP (bone gamma-carboxyglutamate protein): involved in, ISS

Genes annotated directly: involved in, IEA (29):
C12orf57, C5AR1, CBR3, CHD7, CHMP2B, CHRM1, CHRNA4, CHRNA7, CHRNB2, CTNS, CUX2, DOP1B, FAM107A, GPR158, GRM5, GTF2A1L, HOXA1, LHCGR, LINS1, MAGT1, METTL23, NIPBL, OR52B4, SETD5, SLC1A4,
SOBP, ST3GAL4, STRA6, TAAR5

Further genes annotated to more specific terms (56):
SLC1A1, GP1BA, SYNPO, NPAS4, TAFA2, CLSTN2, SHANK2, PSEN1, DRD2, SYT11, EN1, CNTNAP2, PRNP, PLN, NFATC4, HTT, GRIN2A, RAPGEF3, LRG1, SHANK3, CALB1, ATAD1, SHANK1, NRXN2, NOG,
EGR1, KLK8, EP300, ATXN1, APOE, ADCY3, GPR88, B2M, FOXO6, EPHB2, NRXN3, BRSK1, TIFAB, FOXB1, CLN3, CAMK4, NEUROG1, CIC, A0A8I3PVD2, PLCB1, ARC, EIF4EBP2, AGER, MAPK8IP2, JPH3,
CHRD, ATXN1L, LGMN, SLC8A3, CPEB3, GATM
